Relations of Homo sapiens CFAP410 in curated interaction databases, through Pathway Commons

CFAP410 interacts with ALS2 (IntAct/BioGRID) [PMID 28514442, 33961781]; ATOX1 (IntAct/BioGRID) [PMID 25416956]; CAMK2D (IntAct/BioGRID) [PMID 28514442]; CAPN2 (BioGRID) [PMID 33961781]; CAV3 (IntAct/BioGRID) [PMID 28514442]; CBY1 (IntAct/BioGRID) [PMID 27173435]; CCT8L2 (BioGRID) [PMID 33961781]; CEP104 (IntAct/BioGRID) [PMID 26638075]; CEP290 (IntAct/BioGRID) [PMID 26638075]; CUL1 (BioGRID) [PMID 32891887]; DCAF7 (IntAct/BioGRID) [PMID 27173435]; EGLN3 (IntAct/BioGRID) [PMID 26972000]; FBXO3 (BioGRID) [PMID 32891887]; FTL (BioGRID) [PMID 33961781]; GIP (BioGRID) [PMID 33961781]; GMCL1 (IntAct/BioGRID) [PMID 25416956, 32296183]; HNRNPCL2 (BioGRID) [PMID 33961781]; KCTD17 (IntAct/BioGRID) [PMID 26186194, 28514442]; KCTD5 (IntAct/BioGRID) [PMID 27173435]; KIF2B (IntAct/BioGRID) [PMID 28514442, 33961781]; NEK1 (IntAct/BioGRID) [PMID 27173435, 32891887, 36736316]; NEK9 (BioGRID) [PMID 36736316]; ODAD4 (IntAct/BioGRID) [PMID 28514442, 33961781]; PIPSL (BioGRID) [PMID 33961781]; PPP2R1A (IntAct/BioGRID) [PMID 27173435].
CFAP410 interacts with PRPS2 (BioGRID) [PMID 33961781]; QKI (BioGRID) [PMID 33961781]; RPGRIP1L (IntAct/BioGRID) [PMID 27173435]; S100P (BioGRID) [PMID 33961781]; SKAP1 (IntAct/BioGRID) [PMID 26186194, 28514442, 33961781]; SKP1 (BioGRID) [PMID 32891887]; SPATA7 (IntAct/BioGRID) [PMID 27173435]; SPG21 (IntAct/BioGRID) [PMID 32296183]; TEKT4 (IntAct/BioGRID) [PMID 26186194, 28514442, 33961781]; TGOLN2 (BioGRID) [PMID 35696571]; VPS26B (IntAct/BioGRID) [PMID 26186194, 28514442, 33961781]; VPS35 (BioGRID) [PMID 35271311]; VTN (IntAct/BioGRID) [PMID 27173435, 28514442, 33961781]; WDR83 (BioGRID) [PMID 33961781]; XPO1 (BioGRID) [PMID 26673895]; YWHAB (IntAct/BioGRID) [PMID 28514442, 33961781, 35271311]; YWHAE (BioGRID) [PMID 35271311]; YWHAG (IntAct/BioGRID) [PMID 28514442, 33961781, 35271311]; YWHAH (IntAct/BioGRID) [PMID 28514442, 33961781, 35271311]; YWHAQ (IntAct/BioGRID) [PMID 28514442, 33961781]; YWHAZ (IntAct/BioGRID) [PMID 28514442, 33961781, 35271311]; ZNRD2 (BioGRID) [PMID 33961781].